Organism: Rattus norvegicus
Source: miEAA, miRWalk GO mature

microRNAs (7):
- rno-miR-125a-5p
- rno-miR-132-3p
- rno-miR-290
- rno-miR-292-5p
- rno-miR-29b-3p
- rno-miR-338-3p
- rno-miR-664-3p

microRNA set: GO0008237 metallopeptidase activity
